# Speech Disorders

Organism: Homo sapiens
Source: Harmonizome dataset CTD Gene-Disease Associations
Set type: disease
Association: gene-disease associations by manual literature curation
Measurement: association by literature curation

Genes (146):
GRIN2A, TTPA, CYP3A4, CASP3, DRD2, SLC22A2, BAX, PRL, CYP2D6, CAT, FOS, DRD1, KCNH2, IL6, TNF, JUN, CYP2C19, MAPK1, BCL2, HMOX1, CYP1A2, CXCL8, GABRA1, BDNF, ABCB1,
CYP3A5, GSK3B, NPY, ALDH1A1, GAD2, NR3C1, NOS2, GRIA3, PPP3CA, HTR2C, MAPK3, TH, NFKB1, HMGCS1, RELA, GAD1, SOD2, EGR1, FAS, CYP2C9, CREB1, RELN, POMC, TRH, CTNNB1,
GRIN1, JUNB, SULT1A1, MAPK8, GRIA1, DUSP1, PPP1R1B, CNR1, ST13, APP, PARP1, NTRK2, GABRG2, DRD4, GRIN2B, MBP, TAGLN, GRIA2, SREBF2, SLC6A2, FABP1, GRIK2, IL1B, GSTP1, RGS4,
TAC1, NR1I2, TKT, TP53, POR, LHB, ICAM1, OPRM1, CYP2E1, IFNG, NUPR1, SLC22A7, AKT1, INHBE, CAMK2A, CX3CL1, CYP1A1, EFNB1, UGT1A1, CCL2, RAPGEF4, INS, GFAP, NCAN, SLC6A4,
PDE4B, CKB, ADORA2A, SLC1A2, CALM2, CDK5, HSPD1, HRH1, COMT, VEGFA, GABRA2, GOT2, CCND1, FOSB, HMGCS2, NR4A2, FMO2, GRM1, CDKN1B, EGR2, ABCC3, TLR4, DEPP1, GUCY1B1, CES2,
TEX261, WIPI1, ABCC2, GRM5, HTR3A, MAL, PCSK1N, GNAI2, SREBF1, RGS2, PRKCE, PENK, MAOB, HTR1A, HOMER1, ABCG2, GABRB3, SCD, HSPB1, ADCY8, BCL2L11

Link: http://ctdbase.org/detail.go?type=disease&acc=MESH:D013064
